pak1
Homo sapiens, Harmonizome dataset GeneRIF Biological Term Annotations

p21 protein (Cdc42/Rac)-activated kinase 1. This gene encodes a family member of serine/threonine p21-activating kinases, known as PAK proteins. These proteins are critical effectors that link RhoGTPases to cytoskeleton reorganization and nuclear signaling, and they serve as targets for the small GTP binding proteins Cdc42 and Rac. This specific family member regulates cell motility and morphology. Alternatively spliced transcript variants encoding different isoforms have been found for this gene. [provided by RefSeq, Apr 2010] (NCBI Entrez Gene Database, 5058)

Set type: biological term
Association: gene-biological term associations from literature-supported statements describing functions of genes
Measurement: association by literature curation

Genes (88):
- MIR221 (microRNA 221)
- KRAS (KRas proto-oncogene, GTPase)
- GCG (glucagon)
- TRIO (trio Rho guanine nucleotide exchange factor)
- PGM1 (phosphoglucomutase 1)
- PAK1 (p21 (RAC1) activated kinase 1)
- ILK (integrin linked kinase)
- KIF2C (kinesin family member 2C)
- BBC3 (BCL2 binding component 3)
- TFPI (tissue factor pathway inhibitor)
- STK11 (serine/threonine kinase 11)
- SORBS2 (sorbin and SH3 domain containing 2)
- ITGB3BP (integrin subunit beta 3 binding protein)
- RAF1 (Raf-1 proto-oncogene, serine/threonine kinase)
- KALRN (kalirin RhoGEF kinase)
- NELFCD (negative elongation factor complex member C/D)
- PIK3CA (phosphatidylinositol-4,5-bisphosphate 3-kinase catalytic subunit alpha)
- CSNK2A1 (casein kinase 2 alpha 1)
- SMAD4 (SMAD family member 4)
- ELF3 (E74 like ETS transcription factor 3)
- PAK2 (p21 (RAC1) activated kinase 2)
- MMP3 (matrix metallopeptidase 3)
- DNM1 (dynamin 1)
- WASF2 (WASP family member 2)
- DYNLL1 (dynein light chain LC8-type 1)
- RAC1 (Rac family small GTPase 1)
- BAD (BCL2 associated agonist of cell death)
- CDC42 (cell division cycle 42)
- CRK (CRK proto-oncogene, adaptor protein)
- MMP1 (matrix metallopeptidase 1)
- ITGB1 (integrin subunit beta 1)
- MMP9 (matrix metallopeptidase 9)
- SUPT6H (SPT6 homolog, histone chaperone and transcription elongation factor)
- MAPK1 (mitogen-activated protein kinase 1)
- CDK4 (cyclin dependent kinase 4)
- ERBB2 (erb-b2 receptor tyrosine kinase 2)
- FOXO1 (forkhead box O1)
- FLNA (filamin A)
- ROCK1 (Rho associated coiled-coil containing protein kinase 1)
- CTBP1 (C-terminal binding protein 1)
- MYH10 (myosin heavy chain 10)
- AKT1 (AKT serine/threonine kinase 1)
- NCK1 (NCK adaptor protein 1)
- MMP2 (matrix metallopeptidase 2)
- BTRC (beta-transducin repeat containing E3 ubiquitin protein ligase)
- PTK2 (protein tyrosine kinase 2)
- MIR7-1 (microRNA 7-1)
- GNB1 (G protein subunit beta 1)
- ARHGEF7 (Rho guanine nucleotide exchange factor 7)
- INPP5K (inositol polyphosphate-5-phosphatase K)
- HIF1A (hypoxia inducible factor 1 subunit alpha)
- RHOJ (ras homolog family member J)
- CTNNB1 (catenin beta 1)
- HGF (hepatocyte growth factor)
- SNAI1 (snail family transcriptional repressor 1)
- GRB2 (growth factor receptor bound protein 2)
- CBL (Cbl proto-oncogene)
- ITGA2 (integrin subunit alpha 2)
- PRKCZ (protein kinase C zeta)
- CCND1 (cyclin D1)
- TNF (tumor necrosis factor)
- CAPN5 (calpain 5)
- EMSY (EMSY transcriptional repressor, BRCA2 interacting)
- MAPK3 (mitogen-activated protein kinase 3)
- PDPK1 (3-phosphoinositide dependent protein kinase 1)
- F3 (coagulation factor III, tissue factor)
- RHOV (ras homolog family member V)
- ACTA1 (actin alpha 1, skeletal muscle)
- RHOA (ras homolog family member A)
- NFATC1 (nuclear factor of activated T cells 1)
- CDK6 (cyclin dependent kinase 6)
- ESR1 (estrogen receptor 1)
- HOXD10 (homeobox D10)
- ARHGEF6 (Rac/Cdc42 guanine nucleotide exchange factor 6)
- CIB1 (calcium and integrin binding 1)
- MAP2K1 (mitogen-activated protein kinase kinase 1)
- MET (MET proto-oncogene, receptor tyrosine kinase)
- PAK4 (p21 (RAC1) activated kinase 4)
- DGKZ (diacylglycerol kinase zeta)
- CDH1 (cadherin 1)
- RPS6KB1 (ribosomal protein S6 kinase B1)
- KLF6 (KLF transcription factor 6)
- NET1 (neuroepithelial cell transforming 1)
- CDK11A (cyclin dependent kinase 11A)
- HTT (huntingtin)
- PRL (prolactin)
- RELA (RELA proto-oncogene, NF-kB subunit)
- GJA1 (gap junction protein alpha 1)
